Organism: Aspergillus nidulans FGSC A4
Source: Gene Ontology annotations
Aspect: biological process
Evidence codes: IEA electronic annotation

Genes annotated directly (1):
- skpA (SCF ubiquitin ligase subunit skpA): involved in, IEA

Further genes annotated to more specific terms (1):
- cpcB (guanine nucleotide-binding protein subunit beta)

GO term: negative regulation of cytoplasmic translation
Any process that stops, prevents or reduces the frequency, rate or extent of cytoplasmic translation.
Identifier: GO:2000766
Parent terms: is a negative regulation of translation; is a regulation of cytoplasmic translation
Regulates: negatively regulates cytoplasmic translation
Child terms with annotated genes: cytosolic ribosome hibernation (1)
